autophagosome
Homo sapiens, Gene Ontology annotations

A double-membrane-bounded compartment that engulfs endogenous cellular material as well as invading microorganisms to target them to the lytic vacuole/lysosome for degradation as part of macroautophagy.

Identifier: GO:0005776
Synonyms: autophagic vacuole
Parent terms: is a vacuole
Child terms with annotated genes: autophagosome membrane (65); autophagosome lumen (1); amphisome (14)
Aspect: cellular component
Evidence codes: IBA biological aspect of ancestor; IDA direct assay; IEA electronic annotation; IMP mutant phenotype; ISS sequence or structural similarity; NAS non-traceable author statement; TAS traceable author statement

Genes annotated directly (47):
- ATG12 (autophagy related 12): located in, IDA PMID:24954904
- ATG14 (autophagy related 14): is active in, IBA | located in, IDA PMID:19270696; IDA PMID:25686604
- ATG16L1 (autophagy related 16 like 1): located in, IEA; ISS PMID:15620219
- ATG5 (autophagy related 5): is active in, IBA | located in, IDA PMID:15292400; IEA
- ATG7 (autophagy related 7): is active in, IDA PMID:37943659
- ATG9A (autophagy related 9A): is active in, IBA | located in, IEA
- ATG9B (autophagy related 9B): is active in, IBA | located in, IEA
- ATP13A2 (ATPase cation transporting 13A2): located in, IDA (part of neuron) PMID:24603074
- AUP1 (AUP1 lipid droplet regulating VLDL assembly factor): located in, IDA PMID:29902443; IEA
- BECN1 (beclin 1): is active in, ISS PMID:23798385 | located in, IEA
- C9orf72 (C9orf72-SMCR8 complex subunit): is active in, IBA | located in, IDA PMID:24549040; IEA
- CALCOCO2 (calcium binding and coiled-coil domain 2): is active in, IBA | located in, IDA PMID:25771791
- FYCO1 (FYVE and coiled-coil domain autophagy adaptor 1): is active in, IBA | located in, IDA PMID:20100911; IEA
- GABARAP (GABA type A receptor-associated protein): located in, IDA PMID:19056683; IEA
- GABARAPL1 (GABA type A receptor associated protein like 1): located in, IDA PMID:15292400; IEA
- GABARAPL2 (GABA type A receptor associated protein like 2): located in, IDA PMID:19056683; IDA PMID:21669198; IEA
- HPSE (heparanase): located in, NAS PMID:26249176
- HTT (huntingtin): located in, IDA PMID:17704510; IEA
- IRGQ (immunity related GTPase Q): is active in, IDA PMID:39481378 | located in, IEA
- MAP1LC3A (microtubule associated protein 1 light chain 3 alpha): located in, IDA PMID:12740394; IDA PMID:15187094; IDA PMID:19056683; IDA PMID:22421968; 5 more
- MAP1LC3B (microtubule associated protein 1 light chain 3 beta): located in, IDA PMID:22948227; IDA PMID:28223137; IEA; ISS PMID:12740394
- MAP1LC3C (microtubule associated protein 1 light chain 3 gamma): located in, IDA PMID:28223137; IEA; ISS PMID:12740394
- MAPK15 (mitogen-activated protein kinase 15): located in, IDA PMID:22948227; IEA
- NBR1 (NBR1 autophagy cargo receptor): colocalizes with, ISS; IEA | is active in, IBA | located in, IEA
- OSBPL7 (oxysterol binding protein like 7): located in, IDA PMID:21669198
- PEG3 (paternally expressed 3): located in, IEA | part of, ISS
- PIP4K2A (phosphatidylinositol-5-phosphate 4-kinase type 2 alpha): located in, IMP PMID:25578879; IEA
- PIP4K2B (phosphatidylinositol-5-phosphate 4-kinase type 2 beta): located in, IMP PMID:25578879; IEA
- PIP4K2C (phosphatidylinositol-5-phosphate 4-kinase type 2 gamma): located in, IMP PMID:25578879; IEA
- RAB23 (RAB23, member RAS oncogene family): is active in, IBA | located in, IDA PMID:22452336; IEA
- RAB24 (RAB24, member RAS oncogene family): is active in, IBA | located in, IEA
- RUFY4 (RUN and FYVE domain containing 4): is active in, IBA | located in, IDA PMID:26416964; IEA
- SQSTM1 (sequestosome 1): is active in, IDA PMID:30612879; IDA PMID:37802024 | located in, IDA PMID:17580304; IDA PMID:19640926; IDA PMID:20168092; IDA PMID:22948227; 3 more
- STING1 (stimulator of interferon response cGAMP interactor 1): is active in, IBA | located in, IDA PMID:29694889; IEA
- STX17 (syntaxin 17): located in, IDA PMID:25686604; IEA
- TBC1D14 (TBC1 domain family member 14): is active in, IBA | located in, IDA PMID:22613832
- TBC1D25 (TBC1 domain family member 25): is active in, IBA | located in, IDA PMID:21383079; TAS; IEA
- TBC1D5 (TBC1 domain family member 5): located in, IDA PMID:22354992; IEA
- TP53INP1 (tumor protein p53 inducible nuclear protein 1): is active in, IBA | located in, IDA PMID:22421968; IDA PMID:22470510; IEA
- TP53INP2 (tumor protein p53 inducible nuclear protein 2): is active in, IBA | located in, IDA PMID:19056683; IDA PMID:22470510; IEA
- TRIM32 (tripartite motif containing 32): is active in, IDA PMID:37943659
- UBQLN1 (ubiquilin 1): is active in, IBA | located in, IDA PMID:20529957; IDA PMID:21143716; IDA PMID:23307288; IDA PMID:23459205; 1 more
- UBQLN4 (ubiquilin 4): located in, IDA PMID:23459205; IEA
- ULK1 (unc-51 like autophagy activating kinase 1): is active in, IBA | located in, IDA PMID:17595159; IDA PMID:22456507
- VTI1A (vesicle transport through interaction with t-SNAREs 1A): located in, IDA (part of autophagy) PMID:24095276
- WDFY3 (WD repeat and FYVE domain containing 3): located in, IMP PMID:20168092
- ZFYVE1 (zinc finger FYVE-type containing 1): located in, IDA PMID:22456507

Genes annotated directly: located in, IEA (29):
VPS16, MYO6, VPS18, ATG4B, NCOA4, FTL, NRBF2, PIK3R4, MAP1LC3B2, TRIM21, UVRAG, GRAMD1A, GABARAPL3, TICAM1, UBQLN2, MEFV, TBC1D17, HAP1, OPTN, VPS11, TEX264, FTH1, RAB12, WASH2P, AMBRA1,
WASH3P, PIK3C3, TMEM230, TAX1BP1

Genes annotated directly: located in, ISS; IEA (4):
- CLN3 (CLN3 lysosomal/endosomal transmembrane protein, battenin)
- SNAP29 (synaptosome associated protein 29)
- VPS33A (VPS33A core subunit of CORVET and HOPS complexes)
- WASHC1 (WASH complex subunit 1)

Genes annotated directly: is active in, IBA (5):
ULK3, TBC1D12, ATG13, ULK2, RAB3GAP2

Shown not to apply (2):
- ATG16L2 (autophagy related 16 like 2): located in, ISS
- WIPI2 (WD repeat domain, phosphoinositide interacting 2)

Complexes and other annotated entities (1):
- Heparanase complex: located in, NAS PMID:26249176

Further genes annotated to more specific terms (45):
- CHMP3 (charged multivesicular body protein 3)
- RUBCNL (rubicon like autophagy enhancer)
- RAB7A (RAB7A, member RAS oncogene family)
- YKT6 (YKT6 vesicular SNARE protein)
- CHMP4C (charged multivesicular body protein 4C)
- MCOLN3 (mucolipin TRP cation channel 3)
- IRGM (immunity related GTPase M)
- CHMP7 (charged multivesicular body protein 7)
- CHMP5 (charged multivesicular body protein 5)
- VAMP8 (vesicle associated membrane protein 8)
- TECPR1 (tectonin beta-propeller repeat containing 1)
- SEC22B (SEC22 homolog B, vesicle trafficking protein)
- VMP1 (vacuole membrane protein 1)
- TMEM74 (transmembrane protein 74)
- ENTPD4 (ectonucleoside triphosphate diphosphohydrolase 4)
- CHMP6 (charged multivesicular body protein 6)
- WIPI2 (WD repeat domain, phosphoinositide interacting 2)
- RAB2B (RAB2B, member RAS oncogene family)
- CHMP4B (charged multivesicular body protein 4B)
- LAMP2 (lysosome associated membrane protein 2)
- SNAP47 (synaptosome associated protein 47)
- WIPI1 (WD repeat domain, phosphoinositide interacting 1)
- ATP6AP2 (ATPase H+ transporting accessory protein 2)
- CHMP1B (charged multivesicular body protein 1B)
- CHMP2B (charged multivesicular body protein 2B)
- WDR81 (WD repeat domain 81)
- HAVCR1 (hepatitis A virus cellular receptor 1)
- SH3GLB1 (SH3 domain containing GRB2 like, endophilin B1)
- PRKD1 (protein kinase D1)
- TMEM150B (transmembrane protein 150B)
- DAPK2 (death associated protein kinase 2)
- RAB39B (RAB39B, member RAS oncogene family)
- CHMP1A (charged multivesicular body protein 1A)
- STX4 (syntaxin 4)
- RAB30 (RAB30, member RAS oncogene family)
- JMY (junction mediating and regulatory protein, p53 cofactor)
- VAMP7 (vesicle associated membrane protein 7)
- CHMP4BP1 (charged multivesicular body protein 4B pseudogene 1)
- TM9SF1 (transmembrane 9 superfamily member 1)
- LAMP1 (lysosome associated membrane protein 1)
- CHMP2A (charged multivesicular body protein 2A)
- CHMP4A (charged multivesicular body protein 4A)
- LRRK2 (leucine rich repeat kinase 2)
- RB1CC1 (RB1 inducible coiled-coil 1)
- RAB2A (RAB2A, member RAS oncogene family)
